Organism: Saccharomyces cerevisiae
Source: YeastEnrichr library GO Biological Process 2018
Set type: genes annotated to a Gene Ontology biological process

Genes (12):
HSK3, SPC19, DAD2, BIM1, SPC34, NAP1, DUO1, DAM1, ASK1, DAD4, DAD1, DAD3

Set: positive regulation of microtubule polymerization (GO:0031116)
